protein localization to organelle (GO:0033365)
Caenorhabditis elegans, WormEnrichr library GO Biological Process AutoRIF Predicted zscore

Set type: genes predicted for the term from their co-expression with genes already linked to it

Genes (199):
nhr-1, unc-70, lgc-56, abts-3, unc-53, dyn-1, ubc-17, cha-1, miz-1, unc-1, Y73F8A.5, unc-73, unc-80, dop-2, glc-3, mgl-3, tbc-16, F10E7.9, DH11.5, cab-1, frm-8, pghm-1, prhg-1, fmil-1, zfh-2,
W03G11.4, max-1, glr-1, rpi-2, dmsr-8, unc-13, qui-1, unc-18, sulp-1, ZK287.1, cest-19, Y50D7A.8, ZC581.9, ncx-4, pitp-1, pdfr-1, dgk-5, pde-1, gcy-8, ser-3, exp-2, unc-41, F26F12.3, gogo-1, nlr-1,
rimb-1, gpcp-1, spc-1, nrx-1, plc-1, unc-103, anoh-2, bug-1, trk-1, unc-26, Y64G10A.7, kcnl-1, gbb-1, syd-1, F07C6.4, olrn-1, rbf-1, M02E1.1, ZK265.7, bam-2, dkf-2, tag-180, gpr-158, jip-1, apt-9,
T28D6.4, mfsd-6, trp-2, acy-1, ptl-1, cpna-5, T28B11.1, lim-4, ckr-2, nrsn-1, egl-30, dip-2, syg-1, C29H12.6, unc-44, pll-1, plx-2, zoo-1, F28E10.1, dgk-1, unc-2, unc-16, unc-86, ida-1, ptp-3,
rhgf-1, unc-79, Y43F8C.3, amt-3, B0198.3, C03H5.6, K09F5.6, jnk-1, clh-2, wdfy-3, T28D6.5, che-3, ift-139, pde-3, mapk-15, K05F1.6, aex-3, sol-1, che-12, cmk-1, kcnl-3, dop-5, nca-2, cfi-1, twk-2,
rgs-1, zfp-1, tol-1, madd-4, unc-9, W05H12.1, cla-1, tyra-3, lst-6, jac-1, ckk-1, vab-1, exc-7, cls-3, M03C11.1, daf-5, lin-59, pkc-1, ccb-1, rgs-6, acy-2, ilcr-1, sax-7, mpz-1, unc-104,
gpa-7, R04E5.8, F54E4.3, grk-1, clip-1, H10E21.5, slo-1, Y54G2A.26, T04C9.1, unc-77, inx-1, Y106G6G.2, sma-9, magi-1, tbc-8, F54G2.1, lin-14, zag-1, daf-19, pde-4, F57C7.4, dgk-3, mig-38, ZK1307.7, gar-2,
dyf-2, lad-2, tmem-132, sipa-1, rga-6, osm-1, unc-10, let-526, arcp-1, rin-1, egl-2, ptp-1, glr-5, marc-5, mig-39, unc-36, frm-3, rpm-1, pac-1, twk-43, sad-1, F32B5.7, unc-14, lgc-39
